Relations of Homo sapiens SLC25A52 in curated interaction databases, through Pathway Commons

SLC25A52 interacts with BTNL3 (BioGRID) [PMID 33961781]; ESR2 (BioGRID) [PMID 29509190]; GAPDHS (BioGRID) [PMID 33961781]; SLC18A2 (BioGRID) [PMID 33961781]; SLC39A4 (BioGRID) [PMID 26186194]; TSPAN15 (BioGRID) [PMID 33961781]; TSPAN8 (BioGRID) [PMID 33961781].